CREB3L1 (cAMP responsive element binding protein 3 like 1)
Homo sapiens, ChEA3 tissue library, urinary

Content: genes co-expressed with the factor in samples of this tissue

Co-expressed genes (299):
ADAMTS12, SSC5D, NRP2, SPARC, SEC24D, MMP2, SAMD4A, ANGPTL2, TPM2, TGFB1I1, LOXL2, CLMP, CRISPLD2, FBN1, PARVA, ADAM12, ATP2B4, LPAR1, MAP1A, GLIPR2, FAM114A1, COL4A1, SH3PXD2B, DKK3, LMCD1,
ITGB3, ZNF469, DACT1, GLIPR1, CNTNAP1, ITGA11, COL8A1, LAYN, SLC43A3, GLT8D2, ZEB1, PALM2AKAP2, EHD2, TRAM2, COL4A2, VCL, KCTD10, SEC31A, MRC2, PDLIM4, RP11-100G15.7, TGFB2, CALD1, COL6A1, MSRB3,
MAMLD1, BMP1, IGDCC4, LOXL1, TGFB3, GFRA1, ICAM1, ACTN1, ASAP1, COL1A1, COL6A2, TPM4, FILIP1L, DDR2, RECK, PLBD2, PDLIM7, GLIS3, CAVIN1, MYOCD, FMNL3, NFKBIZ, COL16A1, LUM, P4HA2,
PMP22, ADAMTS14, FN1, MAP1B, AFAP1, RUSC2, CSGALNACT2, RASA3, TIMP2, RFTN1, ARHGEF10, TPM1, TLL2, ARSJ, CHSY1, ISLR, COL15A1, THBS2, EXT1, NPPB, RHOJ, CDH13, GREM1, CCDC80, SGCD,
GS1-124K5.12, MPZL1, ADAMTS2, TNFRSF10D, FBXL7, GEM, ABCA1, SYNJ2, IL6, COL8A2, FSTL1, MMP14, TP53BP2, PXDN, EFEMP2, ZSWIM6, PISD, PRSS23, MYH9, RP11-589M4.4, PTPRJ, PLAGL1, MYLK, CALU, CERCAM,
INHBA, MFAP4, SYNC, COL5A1, GPX8, EMILIN2, COL11A1, CHST15, SERTAD2, STXBP1, ELFN2, JAK1, IGFL3, WIPI1, FRMD6, P3H1, MAP4K4, GALNT10, CLEC4E, CYBRD1, FGFR1, DENND5A, DNAJB5, LHFPL2, PDGFB,
MYO1E, P4HA3, RAI14, PID1, MSN, FAM163A, KIRREL1, CD40, PEA15, TERT, NAV1, SPEG, EMP3, PAGE3, CPED1, BTN2A2, ADAM33, CSF3, ANXA5, CHRDL1, GAB2, TIMP1, PLCB4, MAP4, ECE1,
LIF, CLCF1, HTRA3, OLFML2B, PCDHGA12, F2RL2, FMOD, SVIL, MICAL2, NTM, FCHSD1, FBLIM1, NEK6, SELE, NDST1, AC008522.1, RNASE8, FAM180A, KRTAP2-3, LIMS1, NFIX, ARHGAP31, SNAI1, NID2, UBE2H,
GAS7, COL5A3, ATP10A, L1CAM, MEDAG, RFLNA, FICD, CSGALNACT1, LAMC1, KCNH1, TGM2, PIAS3, LOX, SERPINH1, STC1, SNPH, EDIL3, FGF2, AK5, IGFBP6, PPP1R18, CILP, RHBDF1, CCIN, FOXF1,
KDELR3, COL5A2, DRAM1, DAPK3, RASGRF2, FADS3, CXCL2, LGALS1, CTSK, PCDHGB7, C11orf24, TMEM119, FLNC, SEMA3A, RSU1, EPHB2, ST6GALNAC5, PCDHGC4, PAM, ABI3BP, SRPX, COL6A3, RP11-872D17.8, NRG1, LTBP2,
MAMDC2, CCN1, LRFN5, ATOSB, ADAMTS4, RPL36AP33, PPP4R1L, SYTL3, CH25H, TNC, TAGLN, USB1, DUX4L51, COL1A2, PLAUR, TLN1, NGF, CDKN1A, TUBB6, SERPINE1, MAPK11, SPHK1, PLOD1, CREB5, MATN2,
PI16, ROR1, CDH11, ANTXR2, CCDC185, COL14A1, TPST1, ADAMTS9, GNAI2, TNFAIP6, RP11-365P13.6, MMP19, SPOCK1, LRP1, PCDHGB5, PRR16, FBLN2, EXT2, GLI2, ALPK2, SPANXN4, LHFPL6, TFE3, MFAP5
